GO0008021 synaptic vesicle
Mus musculus, miEAA, miRWalk GO mature

microRNAs (36):
- mmu-miR-381-3p
- mmu-miR-223-3p
- mmu-miR-206-3p
- mmu-miR-122-5p
- mmu-miR-16-5p
- mmu-miR-495-3p
- mmu-miR-136-5p
- mmu-miR-297a-5p
- mmu-miR-181a-5p
- mmu-miR-301b-3p
- mmu-miR-451a
- mmu-miR-425-5p
- mmu-miR-205-5p
- mmu-miR-30a-5p
- mmu-miR-340-5p
- mmu-miR-19b-3p
- mmu-miR-155-5p
- mmu-miR-362-5p
- mmu-miR-34b-5p
- mmu-miR-26a-5p
- mmu-miR-541-5p
- mmu-miR-30d-5p
- mmu-let-7b-5p
- mmu-miR-324-3p
- mmu-miR-758-3p
- mmu-miR-7b-5p
- mmu-miR-149-5p
- mmu-miR-24-3p
- mmu-miR-9-5p
- mmu-let-7d-5p
- mmu-miR-503-5p
- mmu-miR-30e-5p
- mmu-miR-124-3p
- mmu-miR-15a-5p
- mmu-miR-17-5p
- mmu-miR-190a-5p
